Organism: Homo sapiens
Source: ChIP-Atlas target genes
Method: ChIP-seq peaks within 1 kb of the transcription start site, averaged over public experiments; at most 1,000 genes are listed

Genes ranked by mean peak score (1000):
SLC39A13, FAM13A, TSC22D4, RALA, TGFB1, STX16, SLC16A3, POGK, PTPN4, SYNJ2, LARP1B, ACVR1, RHOC, SPACA6, HOMER1, TUBA1C, ETV3, COTL1, PHF23, NSG2, TFDP1, TMEM164, RGS9, MBD1, MAML3,
ADGRG1, HEXIM1, MAN1A2, PPP1R14C, SFXN2, ARL3, GNAQ, TRAPPC9, MRPL55, LZTS3, TMBIM4, TRIM21, CDK13, SNX14, AHDC1, NUF2, ZNF34, ZNF668, ZNF646, ITPRID2, PPP1R18, EXOSC3, NCOA7, LARP1, RNPEP,
ECI2, APOBEC3G, FAM149B1, ECD, ZFAND3, REV3L, APOBEC3D, BPTF, RGS10, DARS1, TCF20, FGGY, CDC50A, H3-3A, HNRNPLL, PAQR7, ARL5A, NHLRC4, RCAN3, TMEM242, ATP11A, LINGO1, RBM45, SLC12A5, ETS2,
DPEP2, KCTD3, ELP5, CTDNEP1, GART, ZNF181, ERBIN, DOCK8, CYFIP1, RC3H2, RB1, DUSP16, MIA3, LTA4H, EHD2, ERFL, FBXW11, SHOX2, PALS2, USP25, RIPK2, SRSF3, MPPE1, SETD1B, PPDPF,
ADAMTS3, HIVEP2, HS2ST1, ARSB, ZSCAN5A, PSMB5, P4HB, TRMT6, MCM8, APBB2, ZFAND5, TM7SF3, LOC101928764, RTN4, YJU2, UNC13D, TAF13, TMEM132B, RAP1A, NPAS4, ZNF593, C1orf232, ABCB9, BRD3OS, CASP8,
ZNF148, CLCN5, HK1, MEX3C, APOBEC3F, KMT2B, SELENOF, SRSF2, MFSD11, TEX35, PPP1R11, RGL1, MAD2L1BP, GTPBP2, EIF4E, JAK1, ACADL, VPS33A, PDE4DIP, TM9SF4, TRIM14, GSTA4, TFB2M, CNST, SCAND1,
BRD2, RALB, SGF29, CENPN, NDUFAF4, KLHL32, PBX2, TMPRSS9, MAP3K8, FOSL2, ZBTB9, EXPH5, HDDC2, ALDOA, TPD52L2, QKI, ARID5B, ZFHX2, EVA1B, ACIN1, IL18R1, GPX1, SEPTIN7, PLPP3, AQP4,
FAM117A, CHCHD6, LLGL2, EREG, MSRB3, ATXN2L, PLCB4, ZNF286A, SATB2, CD99L2, RNF8, LMO4, NCOA2, CAP2, DSTYK, DNAJC22, SMAD7, HDGF, LHX6, PPM1D, IREB2, KDM3A, MAP4K3, ATXN1, DRC8,
NOP16, HIGD2A, INPP1, GNL3L, ZNF768, PLAUR, DNAJC19, TIAL1, ALMS1, TFAP2A, MYO18A, TCEAL1, SP3, RPL27, GALNT13, FBXO41, SNX30, SPAST, IL17RA, RC3H1, MACROH2A2, IQSEC3, RNF14, MCTP1, DYRK1A,
GLIPR1L2, SUCLG2, FOS, XKR7, SPTB, WBP1L, BTBD3, FUT8, AKT1S1, IGF2BP3, RALGPS1, MTFMT, PTGR1, ZNF561, NEIL1, ATXN10, RPS6KC1, LEMD3, MVB12A, ING2, PTPRD, XPR1, DDX19B, PRAME, DRAM1,
ZFYVE1, FOXP4, NT5DC1, METTL21A, APOBEC3B, CARD9, NFKBIL1, ATP6V1G2, RAB11FIP2, SLFN5, SEZ6L2, ASPHD1, PRKAB2, CHD1L, TJP2, SETD1A, HAPSTR1, SLC35F3, TOP3B, PANK2, CAMSAP2, SRGAP1, ERICH6, TIPRL, CIPC,
RICTOR, RAVER1, ZNF280C, IER3, FLOT1, WRAP53, TP53, ZNG1E, ZNF845, TBC1D9, ZNF740, CSAD, SIPA1L2, TGIF1, RARS1, ZNF202, ERAP1, PRPF40A, ARL6IP6, ZNF71, ZNF260, RNASEH2C, NPTN, MANF, SCMH1,
CCND2, INTS3, SLC22A23, TRAF4, GRK3, METTL8, DCAF17, MEF2C, FRY, ZSWIM8, EGFR, PCSK9, AHNAK, C19orf53, RBPMS, FRAT1, EIF3G, SSNA1, ANAPC2, DNPH1, NDRG2, DUSP22, ZNF423, LURAP1L, APLP2,
FOXO3B, SLC44A4, ZNF521, LIMK2, TYRO3, PCSK5, ZNG1C, GRIN2A, CSNK1E, ZKSCAN8, PLEKHF1, ELL2, MTRNR2L8, SDC2, PTPN23, TPD52, CDO1, ATRIP, CNOT4, CA11, ZNG1F, EMP3, ANGEL1, TRIM11, RIDA,
POP1, FITM2, FYCO1, SLC12A4, ZFP69B, HIGD2B, BBS4, BRD4, CBLB, SHC2, GPAT3, PHF21A, CFD, PHRF1, IRF2, TTC6, FOXA1, BTN2A2, VSTM2L, SPIRE2, PLEKHH3, AKAP11, TMEM38B, DCAF5, ZFHX3,
PRR5-ARHGAP8, PRR5, CCDC34, RGS3, NEDD4, IQSEC2, FAM78A, BAIAP2L1, PLEKHA5, LRRC1, NPAT, ATM, TUBG2, SEPTIN8, PRDX2, PIK3R1, FNBP1L, VDR, CD58, PROX1, PTCD1, CPSF4, TMEM37, ZHX1-C8orf76, ZHX1,
NKX3-1, PROSER1, NHLRC3, TATDN2, POM121, DHRS7, DDI2, GFOD1, ABI1, C2CD2L, NPHP3, PAXBP1, KHNYN, GPR39, CBLN3, EHD1, DENND4A, TNPO3, RNF19A, DUS2, DDX28, SAMD4A, EGR1, LTB, KANK1,
FAM227A, CBY1, ADGRG3, WWC3, ABHD12, NPEPPS, FIBCD1, ESD, TMEM123, PRKD1, CACNB3, SPPL2A, ZNF799, DUSP6, DIABLO, EVC, TBC1D1, PIGU, MRPS23, PRADC1, CCT7, SLC9A7, THG1L, TMEM191B, PAXX,
ITPKA, MYO1B, TRAM2, HIVEP1, LSM5, AVL9, L1CAM, TUBG1, RETREG3, SRP54, SEMA6C, STRBP, KRTAP10-4, FKBP9, PDGFA, PCYT2, TMEM184A, UTP3, OTX1, SIRT2, NFKBIB, IGF1R, ZNF367, GLRB, PAK4,
RREB1, PPIC, ARMH3, BDH1, MTRNR2L2, NFIB, TNFRSF10D, SNCA, KPNA5, SHTN1, GLI3, DDOST, PTGFRN, CUL3, NCK2, AKAP1, SDCBP2, PUS10, PEX13, GLS2, ACSS1, HTR5A, SETD7, PARP9, DTX3L,
ZBTB37, CCDC8, PIP4K2A, SLC6A9, ARHGEF40, IDH1, PPARGC1B, ZNF302, PDS5B, INTS9, HMBOX1, PIK3R3, AEBP2, RPP21, GPHN, TAP1, PSMB9, EBF1, MAST4, RAB37, EIF4G3, LOC100289561, PRKAA1, KHSRP, HNRNPUL2,
BAG3, SLC9B2, LRP3, FOXA2, SRC, FAM20A, WDR20, HSP90AA1, SPRY2, GSN, PTP4A1, ZNF774, LRRC8B, TTC31, UBTD2, STEAP2, PSMD3, HS3ST1, CELSR3, ANKS1B, ACOX2, PLEKHB1, PBX1, TRABD2B, NREP,
SEMA4G, JDP2, WDR47, POM121C, C5orf15, PPP3CA, P2RX5, NR2F2, TRIT1, SVIL, FBXL13, ARMC10, PUS7, CSNK1G1, ZBTB4, TRPM6, POLR2A, GALNT11, CLIP2, CPVL, AMPH, TMEM18, FURIN, EZR, CD99,
ETV4, DNAJC6, TRIM52, CHMP4A, FIBP, TOB2, ALS2, BLTP2, PBK, CDON, BATF2, CCS, CCDC87, ALX4, FMC1-LUC7L2, FMC1, UBR7, GON7, DIRAS2, B3GNT9, GCLC, SLC30A9, OSBPL7, NME1-NME2, NME1,
INSM2, HMGB2, TDG, DRC4, DBNDD1, APC, TMEM119, LIFR, NDUFV1, HPSE, RPL38, RNF122, CRB1, CDK18, DPAGT1, ARHGAP27, SLC25A45, DPM3, RIPK1, FNIP1, GALNT1, CCDC142, STC2, GRAMD2B, DAXX,
DLGAP4, PARP8, MPHOSPH8, MYB, SPTBN1, ANKRD17, RCE1, CPLX2, GKAP1, APOC1, GLRA1, STAT6, TXNDC16, GPR137C, CHRM3, OCLN, P3H4, HHIPL2, CABP1, TLN1, CREB3, WDR27, C6orf120, C1QTNF2, ABCB8,
MBIP, CHN2, TTL, TTC9C, TPCN1, DRC10, FANK1, DOCK7, FGD4, NID1, MRNIP, BCAS1, ARHGAP6, LANCL2, HP1BP3, HSD17B14, VPS54, RBP5, KLHL18, KIF9, LUC7L2, SGK1, BARHL1, VCAN, MISP3,
FAM120B, DLL1, HCAR1, POU3F2, SHISA5, METAP1, ATF2, TBCD, SHOC2, BBIP1, NPM2, PNMA8A, ARHGAP17, TMSB10, RHEX, SDF2L1, ACSL5, KAT6A, SCAF4, TOX3, SEC31B, RNF182, LRP12, MSX1, RORC,
TCF7L2, PAK1, SOAT1, LOXL3, FAM234A, DOK1, PSME4, ACYP2, THAP10, LRRC49, SEC14L5, KIF1B, CDR2L, TFE3, VEZT, FGD6, DBNL, ZCCHC18, PHYH, BAIAP2, GGCX, F2, CCDC77, APPBP2, CNNM1,
PDS5A, SQLE, PRLR, TRAPPC4, RPS25, NUP155, RAB18, STT3B, OTUB1, MRTFB, MPP3, GADL1, ASCL5, GPD2, TPX2, TMEM278, AKAIN1, TRIM44, GNAI2, CLTCL1, ATXN7L1, INAVA, MCC, MARCHF4, TMA16,
CDC37, KSR2, DUSP12, CDK8, ZFP91, FCGR2A, MAMSTR, CXXC5, TMEM229B, PLEKHH1, TCTN1, CCDC38, AMDHD1, CPEB1, ALDH7A1, ITPR1, RNF43, MARK1, SLC25A6, IRX3, RANBP2, HS6ST3, ZW10, IKBKG, G6PD,
NSD3, ANKRD36B, FRAS1, UBTF, NUDT7, SLC26A4, PKM, ZNF623, SLC24A3, GAB1, ZNF408, ARHGAP1, BMI1, POU3F3, VAMP5, IQUB, ZBED8L, ACBD7, JADE3, EPS8L2, RER1, MORN1, MYO1E, TRIB1, CRTC1,
SPAG8, DMPK, SLC1A3, NEK7, ZNF527, HDDC3, TGFB2, TLR5, MFSD1, FCSK, SCAF11, DYNC1I2, ST6GALNAC6, PAQR4, BCOR, GOLGA1, CTDSPL2, RBMS1, HEXB, CRYZL2P-SEC16B, GPER1, ASF1A, SLC29A4, H3-3B, PCIF1,
RSL24D1, SPAG5, SLC27A5, F7, LRRC37B, SPINT1, EPHA10, AP3M1, ADK, MINDY1, RANBP3, TCAIM, BOC, FOXD1, CEMIP2, SPAG9, TMX1, SPRED2, TMEM17, KCTD1, CCDC136, RLIG1, MPPED2, MAP3K9, JARID2,
BTN2A1, PPP2R3A, TPM4, ARID1B, TPGS2, HTR1E, NSD2, FIGN, SAAL1, NEK11, ASTE1, S1PR5, CTTN, PTPDC1, FBXL19, LEFTY2, SDR39U1, SPATA20, SH3KBP1, INO80B, PLXDC2, LHX2, ATP1B1, IFNAR1, BANP,
ABTB3, EIF2AK3, NPC2, ISCA2, LGALS1, SALL2, AGO4, KHK, WSB1, JADE1, IRF5, PEX3, ADAT2, TMEM191C, SOX6, C11orf58, RAB8A, MRC2, AP1AR, SNAP47, JMJD4, OGFR, NPAS2, SAMTOR, AMBP,
MAP3K12, CDC14A, ATP5MC1, CKLF-CMTM1, CKLF, KANSL1, ARF4, DYNC1I1, CD320, ZNF592, SERPINB1, IRS4, GPN3, FAM216A, UBE2E2, CNNM4, APOA1, ARPP19, RBBP7, PPARGC1A, MPZL3, CLU, ZGPAT, ARFRP1, UTP4,
DERPC, CHTF8, ZDHHC14, CDKN1A, MAGEF1, ZNF8, CUL1, SMG1, RUVBL1, SUMO1, MAP4, FAH, ZNF517, HMGA2, NAP1L5, RIPOR1, DIP2A, THNSL1, RBM42, CD2AP, TLCD5, TPM3, ABHD14B, ABHD14A-ACY1, ABHD14A,
PCBD1, SLC25A28, RAB5A, EFHB, CAPN1, COL13A1, CCNB1, ZNF843, EIF4ENIF1, OSBPL1A, PFN4, FAM228B, NAT1, F3, MSI2, GORASP2, CREM, MATR3, CTPS1, RNF135, TSLP, FOXN3, FBRS, LIG4, IFRD2,
ABHD13, HADHB, HADHA, RRP9, PARP3, RFX3, HDAC8, STK11IP, GNG4, RASA1, CALR, ZNF462, ZNF337, KRT19, MCRIP1, CDH7, YWHAB, WNK4, CHGB, ADAM10, DDX6, HTR1D, BMPR1A, DLX5, ZNF467

Factor: ZNF263 (zinc finger protein 263)
